Pathway: IL-7
Species: Homo sapiens
Database: NetPath, ConsensusPathDB

Genes (27):
MAPK1, STAT5B, STAT1, FYN, SHC1, FOXO3, IL7R, BAD, IL2RG, GSK3B, STAT5A, STAT3, STAM, JAK3, FOXO1, GSK3A, PTK2B, CBLB, PIK3R1, IRS1, MAPK3, IL7, JAK1, IRS2, MAP2K2,
AKT1, MAP2K1
